Absent uvula
Homo sapiens, Human Phenotype Ontology gene annotations

Lack of the uvula.

Identifier: HP:0010292
Synonyms: Absent palatine uvula; Congenital absence of uvula; Missing uvula; Uvula aplasia
Parent terms: is a Aplasia/Hypoplasia of the uvula

Genes with this phenotype in their diseases (5):
- PI4KA (phosphatidylinositol 4-kinase alpha): polymicrogyria, perisylvian, with cerebellar hypoplasia and arthrogryposis (OMIM:616531, 1/3); Gastrointestinal Defects and Immunodeficiency Syndrome 2 (OMIM:619708, 1/14)
- DVL1 (dishevelled segment polarity protein 1): autosomal dominant Robinow syndrome 2 (OMIM:616331, 2/8)
- ROR2 (ROR family WNT receptor 2): autosomal recessive Robinow syndrome (OMIM:268310)
- NXN (nucleoredoxin): robinow syndrome, autosomal recessive 2 (OMIM:618529, 2/3)
- DST (dystonin): congenital myopathy 29 (OMIM:621510, 1/1)
